Abnormal Dendritic Cell Morphology MP:0005461
Mus musculus, Enrichr library MGI Mammalian Phenotype Level 4 2024

Set type: genes associated with a phenotype
Resource: http://www.informatics.jax.org/

Genes (13):
Cd83 Flt3l Ikzf1 Jak3 Marchf1 Oxsr1 Plcg2 Rfx5 Rras Runx3 Unc93b1 Was Zbtb46
